Organism: Saccharomyces cerevisiae S288C
Source: Alliance of Genome Resources disease annotations
Evidence codes: IEA electronic annotation

Associated genes (4):
- TNA1 (Tna1p): implicated via orthology, IEA based on SLC17A5 (Hsa), Slc17a5 (Mmu)
- FEN2 (Fen2p): implicated via orthology, IEA based on Slc17a5 (Mmu)
- SEO1 (putative permease SEO1): implicated via orthology, IEA based on Slc17a5 (Mmu)
- VHT1 (Vht1p): implicated via orthology, IEA based on Slc17a5 (Mmu)

Disease: sialuria
A lysosomal storage disease characterized by increased sialic acid in the urine.
Identifier: DOID:3659
Synonyms: Finnish Type Sialuria; Finnish type sialurias; NSD; Salla Disease; SD; Sialic Acid Storage Disease
Parent terms: is a Lysosomal Storage Diseases, Nervous System
